long QT syndrome 13
Xenopus laevis, Alliance of Genome Resources disease annotations

A long QT syndrome that has material basis in dominant inheritance of mutation in the KCNJ5 gene on chromosome 11q24.3.

Identifier: DOID:0110654
Synonyms: LQT13
Parent terms: is a autosomal dominant disease; is a long QT syndrome
Evidence codes: IEA electronic annotation

Associated genes (2):
- kcnj5.S (potassium inwardly rectifying channel subfamily J member 5 S homeolog): implicated via orthology, IEA based on KCNJ5 (Hsa)
- kcnj5.L (potassium inwardly rectifying channel subfamily J member 5 L homeolog): implicated via orthology, IEA based on KCNJ5 (Hsa)
